# MP:0009630 absent axillary lymph nodes

Organism: Mus musculus
Source: Enrichr library MGI Mammalian Phenotype 2017
Set type: genes associated with a phenotype

Genes (9):
- Cxcl13 (C-X-C motif chemokine ligand 13)
- Ikzf1 (IKAROS family zinc finger 1)
- Il7 (interleukin 7)
- Lta (lymphotoxin A)
- Ltb (lymphotoxin B)
- Map3k14 (mitogen-activated protein kinase kinase kinase 14)
- Nfkb2 (nuclear factor of kappa light polypeptide gene enhancer in B cells 2, p49/p100)
- Tnf (tumor necrosis factor)
- Tox (thymocyte selection-associated high mobility group box)
